# Thrombocytopenia

Organism: Homo sapiens
Source: DisGeNET, all sources
Class: Disease or Syndrome

Score 0.3 or more (30):
GATA1 ETV6 CYCS RUNX1 FCGR2A GP9 ITGA2B GP1BB MPL PF4 TCN2 ITGB3 CSF3 ALB ITPA MASTL SPARC CSF2 EPO MTHFR PECAM1 WDR1 IKZF5 HLA-A IFNA2
IL3 PTPRJ XDH TNFRSF10A ASPG

Score 0.1 to 0.3 (248):
TBXA2R, FGA, FLI1, MYH9, VWF, WAS, ADAMTS13, ANKRD26, ACTN1, CFH, JAK2, GFI1B, FLNA, GP1BA, CD36, FYB1, GBA1, ITGA2, CDC42, HLA-DRB1, IFNG, RARA, SRC, STIM1, SLFN14,
ABCA1, BCR, NOS3, PML, SPP1, TERC, THBD, WIPF1, RBM8A, GNE, NBEAL2, SF3B1, NIPBL, MPIG6B, G6PC3, ABL1, XIAP, APOE, ARVCF, ATP7B, ATRX, CFB, BRCA1, BRCA2, BTK,
C1QA, C1R, C3, CA2, CALR, SCARB2, CD40LG, CD81, LRBA, LYST, CHRNE, CLCN7, CLTA, COL4A5, COMT, CRP, CTLA4, DGUOK, DHFR, DKC1, DNASE1, ELANE, ERBB3, ERCC4, MECOM,
FANCA, FANCC, FANCD2, FANCE, FANCB, FANCF, FANCG, FCGR2B, FLT1, MTOR, GATA2, GPT, GUCY1A1, CFHR1, HLA-B, HLCS, CFI, SP110, RBPJ, IRAK1, ITK, IVD, LIG4, SH2D1A, CD46,
MMUT, MVK, NBN, NOTCH1, NPM1, NUMA1, OCRL, PRDX1, PARN, PCCA, PCCB, PDGFB, PDGFRB, PEPD, PIK3CD, PLAU, PMM2, SEPTIN5, PRF1, PRKAR1A, PSAP, PSMB4, PSMB8, PSMB9, ABCD4,
RAD51, RAD51C, RAG1, RAG2, RREB1, SC5D, SLC20A2, SRP54, STAT1, STAT3, STAT4, STAT5B, ELOVL4, TALDO1, TBX1, TBXAS1, TERT, THPO, TPO, HIRA, UFD1, UROS, WFS1, XRCC2, ZBTB16,
TRIM25, DGKE, AP3B1, TNFSF11, STX11, TNFRSF11A, SLC7A7, FCGR2C, XPR1, COG1, GNA14, SEC24C, ARPC1B, IKZF1, MAD2L2, HYOU1, RNASEH2A, SLC35A1, SLC19A2, CORIN, STAG2, CFHR3, CHEK2, HPS5, USP18,
TREX1, VPS45, LARS2, COG4, SAMHD1, MMACHC, PTPN22, PHGDH, BLOC1S6, TINF2, LAT, OSTM1, ACAD9, UBE2T, ANKRD11, SNX10, SMARCAL1, FOXP3, SBDS, POMP, RTEL1, DLL4, TET2, SAMD9, BCOR,
NSUN2, SARS2, FANCL, WRAP53, RFWD3, FANCI, NOP10, NHP2, LMBRD1, TMEM165, BTNL2, KIF15, SALL4, MYORG, COG6, ARHGAP31, DOCK6, FANCM, IFIH1, DCLRE1C, NABP1, ACD, VPS33A, ALG8, EFL1,
USB1, TBL1XR1, PALB2, NHEJ1, CTC1, FIP1L1, BRIP1, RNASEH2C, SLX4, SLC46A1, DNAJC21, ESCO2, MMAA, STT3B, SAMD9L, STOX1, JMJD1C, EOGT, MMAB, IRF2BP2, ERCC6L2, OCLN, HELLPAR

Score below 0.1, mostly text-mined (314):
IL11, TNF, IL10, IFNA1, IFNA13, IL6, PAEP, SLC17A5, ACTB, F2, HPSE, NAAA, UGT1A1, SERPINE1, SELP, ABCG2, KLK3, CAT, F3, HP, JAK1, MTX1, ABCB1, TLR4, TYMS,
TUBB1, CDAN1, PRB2, ABO, ACHE, AFP, APOH, BCHE, BCL2, MS4A1, CD34, CD44, CD47, CDA, CDC20, COX8A, DPYD, ETS1, FCGRT, FGF4, FLII, KDSR, GBA1LP, GSTP1, IL17A,
MAD2L1, MBL2, MT1E, MXI1, NFE2, PDGFRA, PTPN11, RIEG2, CXCL12, SRSF2, TGFB1, THBS1, TPMT, NR1I2, SH2B2, PDPN, BTG3, DCPS, GP6, TLR7, KRT20, SLURP1, ZFPM1, IFNL3, C20orf181,
ADH1B, ALDH2, ALOX5, ANXA2, FAS, FASLG, AQP1, ASGR1, ATP7A, B2M, BAAT, BCL2L1, CACNB3, CASP10, CD247, CDKN1C, CDKN2B, CEACAM5, CP, CPB2, CSF3R, CSN1S1, SLC25A10, CYLD, CYP2C8,
CYP3A4, DCK, DDIT3, DNM2, ATN1, E2F1, EFNA5, EGFR, ELF3, ELN, EMP1, SLC29A1, STX2, ERCC1, FBL, F2R, F8, F10, FBN1, FCER1G, FGFR1, FGFR2, FHL3, FOLH1, GALE,
GAS6, GEM, GGT1, CBLIF, GP5, CXCL1, CXCL2, GSTM1, GTF2I, HBB, HGF, HIF1A, HLA-DPA1, HLA-DQB2, HLA-DRB3, HMOX1, HSPG2, HTC2, IDUA, IFNAR1, IGHG3, IL2, IL2RA, IL4, IL4R,
CXCL8, IL9, CXCL10, IRF7, ITGB2, EIF6, KDR, KIT, LTA, SMAD4, MCC, SMCP, MDM2, MGMT, MME, MPI, MPO, MSR1, MTHFD1, MYH10, NCAM1, NFRKB, NOS1, NOS2, NOTCH3,
NPC1, NRAS, PDCD1, SERPINF1, PIK3C2A, PIK3CA, PIK3CB, PLG, PLEK, SERPINF2, PNLIP, POU2F1, PTPA, PRKACG, PRKCQ, PRKG1, PROC, PTGS2, PTPRC, PVR, RAC2, RRM1, SCT, CCL2, CCL5,
SLC22A1, SOAT1, SRF, TRIM21, RO60, STXBP2, SYK, PRDX2, TFRC, TLR2, TP53, CRISP2, HSP90B1, WT1, XPO1, XRCC1, ZFP36, ZNF85, CXCR4, KMT2D, YARS1, CHRD, SOCS1, S1PR4, GGH,
BCL10, SOCS3, SLC28A1, NCR1, GTF2IRD1, PRDX6, HDAC9, KMT2B, SRA1, RASGRP1, RASGRP2, APBB3, MYL9, SLCO1B1, MALT1, LILRA3, CIT, WDHD1, RASA3, NLRP1, MMRN1, NT5C2, KDM1A, PRAME, PADI4,
SH3BP4, DNAAF9, PRPF31, ACAD8, SLCO1B3, CD209, DUOX2, IL22, YARS2, CLEC1B, TRIM33, DUOX1, TLR9, TREM1, RHOF, MOCOS, RNPC3, ARHGEF40, ZC4H2, RETN, SPHK2, C1GALT1, AICDA, WDR18, MRTFA,
TNMD, CRLF2, XYLT2, MMS19, FUNDC2, DDRGK1, DERL1, SLC52A2, RNF34, SBF2, JAM3, PRSS27, PRAM1, SPZ1, UBASH3B, SESTD1, GGTLC1, TGS1, IL17F, OR2AG1, GSC, PWAR1, DDX53, ASXL1, PRSS55,
IL4I1, BTBD8, MIR142, GGTLC5P, GGTLC3, GGT2P, GGTLC4P, KIR2DS2, MFT2, ECT, LINC-ROR, LINC01152, LOC102724197, RN7SL263P

UMLS: C0040034
